mRNA nuclear export pathway
Rattus norvegicus, Rat Genome Database Pathway Ontology annotations

The pathway thereby processed, mature mRNA is exported to the cytoplasm. Two distinct export pathways are mediated by specific transport receptors. The NXF1-NXT1 heterodimer exports the bulk of mRNA whereas a subset of mRNA is exported by the CRM1 system.

Identifier: PW:0001587
Parent terms: is a RNA transport pathway
Child terms with annotated genes: NXF1-NXT1 export pathway (13); CRM1 export pathway (12)
Evidence codes: ISO sequence orthology

Genes annotated directly (14):
- Nup107 (nucleoporin 107): ISO PMID:25184662
- Nup133 (nucleoporin 133): ISO PMID:25184662
- Nup153 (nucleoporin 153): ISO PMID:25184662
- Nup160 (nucleoporin 160): ISO PMID:25184662
- Nup214 (nucleoporin 214): ISO PMID:25184662
- Nup37 (nucleoporin 37): ISO PMID:25184662
- Nup43 (nucleoporin 43): ISO PMID:25184662
- Nup54 (nucleoporin 54): ISO PMID:25184662
- Nup58 (nucleoporin 58): ISO PMID:25184662
- Nup62 (nucleoporin 62): ISO PMID:25184662
- Nup85 (nucleoporin 85): ISO PMID:25184662
- Nup98 (nucleoporin 98 and 96 precursor): ISO PMID:25184662
- Sec13 (SEC13, nuclear pore and COPII component): ISO PMID:25184662
- Seh1l (SEH1-like nucleoporin): ISO PMID:25184662

Further genes annotated to more specific terms (23):
- Thoc7 (THO complex subunit 7)
- Gle1 (GLE1 RNA export mediator)
- Nxt1 (nuclear transport factor 2-like export factor 1)
- Thoc5 (THO complex subunit 5)
- Ddx39b (DExD-box helicase 39B)
- Ranbp1 (RAN binding protein 1)
- Thoc1 (THO complex subunit 1)
- Sarnp (SAP domain containing ribonucleoprotein)
- Ranbp2 (RAN binding protein 2)
- Xpo1 (exportin 1)
- Lrpprc (leucine-rich pentatricopeptide repeat containing)
- Anp32b (acidic nuclear phosphoprotein 32 family member B)
- Ran (RAN, member RAS oncogene family)
- Eif4e (eukaryotic translation initiation factor 4E)
- Anp32a (acidic nuclear phosphoprotein 32 family member A)
- Nxf1 (nuclear RNA export factor 1)
- Nxf3 (nuclear RNA export factor 3)
- Alyref (Aly/REF export factor)
- Elavl1 (ELAV like RNA binding protein 1)
- Rangap1 (RAN GTPase activating protein 1)
- Thoc2 (THO complex subunit 2)
- Thoc6 (THO complex subunit 6)
- Ddx19b (DEAD-box helicase 19B)
